# 2'-deoxyadenosine deaminase activity

Organism: Sus scrofa
Source: Gene Ontology annotations
Aspect: molecular function
Evidence codes: IEA electronic annotation

Catalysis of the reaction: 2'-deoxyadenosine + H+ + H2O = 2'-deoxyinosine + NH4+.

Genes annotated directly (1):
- ADA (adenosine deaminase): enables, IEA

Identifier: GO:0046936
Synonyms: deoxyadenosine deaminase reaction
Parent terms: is a hydrolase activity, acting on carbon-nitrogen (but not peptide) bonds, in cyclic amidines; is a deaminase activity
